# cardiac ventricle morphogenesis (GO:0003208)

Organism: Rattus norvegicus
Source: miEAA, GO Annotations indirect mature

microRNAs (5):
- rno-miR-206-3p
- rno-miR-208a-3p
- rno-miR-34a-3p
- rno-miR-34a-5p
- rno-miR-433-3p
